Gene list: TUBB2A
Species: Homo sapiens
Database: Enrichr library BioPlex 2017
Set type: proteins that physically interact with the named protein or belong to its complex
Resource: http://bioplex.hms.harvard.edu/

Genes (18):
- ARL2 (ARF like GTPase 2)
- CCT2 (chaperonin containing TCP1 subunit 2)
- CCT6A (chaperonin containing TCP1 subunit 6A)
- CCT6B (chaperonin containing TCP1 subunit 6B)
- EML1 (EMAP like 1)
- EML2 (EMAP like 2)
- EML4 (EMAP like 4)
- FAS (Fas cell surface death receptor)
- GFER (growth factor, augmenter of liver regeneration)
- GLMP (glycosylated lysosomal membrane protein)
- LAMP3 (lysosome associated membrane protein 3)
- LRP1 (LDL receptor related protein 1)
- TBCD (tubulin folding cofactor D)
- TPSB2 (tryptase beta 2)
- TTC5 (tetratricopeptide repeat domain 5)
- TUBB (tubulin beta class I)
- TUBB3 (tubulin beta 3 class III)
- TUBB7P (tubulin beta 7 pseudogene)
